Organism: Homo sapiens
Source: Enrichr library Azimuth 2023
Set type: marker genes of a cell type
Resource: https://azimuth.hubmapconsortium.org/

Genes (9):
RP11-457K10.1 PIGO MRPS31P4 ATP2B3 SCG2 NAT9 ALK CTA-481E9.3 FAM124A

Set: Fetal Development-L2-Stomach-ENS Neurons
